GO term: pseudophosphatase activity
Species: Gallus gallus
Database: Gene Ontology annotations
Description: Maintains the phosphorylation state of certain molecules by associating with them and preventing them from associating with active phosphatases, and thus inhibiting the enzyme activity without interacting with the enzyme. Often pertains to proteins belonging to dual-specificity phosphatase family but lacking critical active site residues.
Identifier: GO:0001691
Parent terms: is a phosphatase inhibitor activity
Aspect: molecular function
Evidence codes: IBA biological aspect of ancestor; IEA electronic annotation

Genes annotated directly (2):
- A0A8V1AJI2: enables, IBA
- STYX (serine/threonine/tyrosine interacting protein): enables, IEA
